TG(22:1(13Z)/22:5(7Z,10Z,13Z,16Z,19Z)/18:4(6Z,9Z,12Z,15Z))
Homo sapiens, Harmonizome dataset HMDB Metabolites of Enzymes

Link: http://www.hmdb.ca/metabolites/HMDB51878
Set type: metabolite
Association: protein-metabolite associations by manual literature curation
Measurement: association by literature curation

Genes (34):
MTTP, PLB1, MOGAT3, DGAT2, CPT1B, APOC3, APOA5, CPT1A, APOE, MOGAT1, LIPE, APOA4, P4HB, APOA1, CEL, LIPC, LIPF, LPL, CETP, SLC27A1, MOGAT2, CPT2, LIPG, CES1, DGAT1,
PNPLA4, PNLIP, PNLIPRP1, PNPLA3, MGLL, LIPA, PNLIPRP2, CD36, APOB
